Organism: Rattus norvegicus
Source: Gene Ontology annotations
Aspect: biological process
Evidence codes: IDA direct assay; IMP mutant phenotype; ISS sequence or structural similarity

Genes annotated directly (5):
- Ceacam1 (CEA cell adhesion molecule 1): acts upstream of or within, IDA PMID:11994468
- Pdgfrb (platelet derived growth factor receptor beta): involved in, ISS
- Pdcd10 (programmed cell death 10): involved in, ISS
- Akap13 (A-kinase anchoring protein 13): involved in, IMP PMID:23716597
- Pdgfb (platelet derived growth factor subunit B): involved in, IDA PMID:19460854

Further genes annotated to more specific terms (2):
Map3k7, Fgd4

GO term: positive regulation of MAP kinase activity
Any process that activates or increases the frequency, rate or extent of MAP kinase activity.
Identifier: GO:0043406
Synonyms: positive regulation of mitogen activated protein kinase activity; positive regulation of mitogen-activated protein kinase activity; up regulation of MAPK activity; up-regulation of MAPK activity; upregulation of MAPK activity
Parent terms: is a regulation of MAP kinase activity; is a positive regulation of MAPK cascade; is a positive regulation of protein serine/threonine kinase activity
Child terms with annotated genes: positive regulation of JUN kinase activity (2)
